spermatogenic failure 4
Mus musculus, Alliance of Genome Resources disease annotations

A spermatogenic failure that is characterized by autosomal dominant inheritance of nonobstructive azoospermia caused by meiotic abnormalities that has material basis in mutation in the SYCP3 gene on chromosome 12q23.

Identifier: DOID:0070176
Synonyms: Arrest of Spermatogenesis; Azoospermia Due To Perturbations Of Meiosis; Azoospermia With Maturation Arrest; Spermatogenesis arrest; SPERMATOGENESIS MATURATION ARREST; SPGF4
Parent terms: is a autosomal dominant disease; is a spermatogenic failure; is a azoospermia
Evidence codes: IEA electronic annotation

Associated genes (76):
- 1700013H16Rik (RIKEN cDNA 1700013H16 gene): implicated via orthology, IEA based on SYCP3 (Hsa)
- 1700040F15Rik (RIKEN cDNA 1700040F15 gene): implicated via orthology, IEA based on SYCP3 (Hsa)
- 3830403N18Rik (RIKEN cDNA 3830403N18 gene): implicated via orthology, IEA based on SYCP3 (Hsa)
- Gm10058 (predicted gene 10058): implicated via orthology, IEA based on SYCP3 (Hsa)
- Gm10096 (predicted gene 10096): implicated via orthology, IEA based on SYCP3 (Hsa)
- Gm10147 (predicted gene 10147): implicated via orthology, IEA based on SYCP3 (Hsa)
- Gm10230 (predicted gene 10230): implicated via orthology, IEA based on SYCP3 (Hsa)
- Gm10486 (predicted gene 10486): implicated via orthology, IEA based on SYCP3 (Hsa)
- Gm10487 (predicted gene 10487): implicated via orthology, IEA based on SYCP3 (Hsa)
- Gm10488 (predicted gene 10488): implicated via orthology, IEA based on SYCP3 (Hsa)
- Gm14525 (predicted gene 14525): implicated via orthology, IEA based on SYCP3 (Hsa)
- Gm14632 (predicted gene 14632): implicated via orthology, IEA based on SYCP3 (Hsa)
- Gm14819 (predicted gene 14819): implicated via orthology, IEA based on SYCP3 (Hsa)
- Gm1993 (predicted gene 1993): implicated via orthology, IEA based on SYCP3 (Hsa)
- Gm2012 (predicted gene 2012): implicated via orthology, IEA based on SYCP3 (Hsa)
- Gm2030 (predicted gene 2030): implicated via orthology, IEA based on SYCP3 (Hsa)
- Gm20736 (predicted gene, 20736): implicated via orthology, IEA based on SYCP3 (Hsa)
- Gm20792 (predicted gene, 20792): implicated via orthology, IEA based on SYCP3 (Hsa)
- Gm20817 (predicted gene, 20817): implicated via orthology, IEA based on SYCP3 (Hsa)
- Gm20820 (predicted gene, 20820): implicated via orthology, IEA based on SYCP3 (Hsa)
- Gm20824 (predicted gene, 20824): implicated via orthology, IEA based on SYCP3 (Hsa)
- Gm20838 (predicted gene, 20838): implicated via orthology, IEA based on SYCP3 (Hsa)
- Gm20843 (predicted gene, 20843): implicated via orthology, IEA based on SYCP3 (Hsa)
- Gm20888 (predicted gene, 20888): implicated via orthology, IEA based on SYCP3 (Hsa)
- Gm20890 (predicted gene, 20890): implicated via orthology, IEA based on SYCP3 (Hsa)
- Gm20911 (predicted gene, 20911): implicated via orthology, IEA based on SYCP3 (Hsa)
- Gm20937 (predicted gene, 20937): implicated via orthology, IEA based on SYCP3 (Hsa)
- Gm21094 (predicted gene, 21094): implicated via orthology, IEA based on SYCP3 (Hsa)
- Gm21095 (predicted gene, 21095): implicated via orthology, IEA based on SYCP3 (Hsa)
- Gm21117 (predicted gene, 21117): implicated via orthology, IEA based on SYCP3 (Hsa)
- Gm21173 (predicted gene, 21173): implicated via orthology, IEA based on SYCP3 (Hsa)
- Gm21209 (predicted gene, 21209): implicated via orthology, IEA based on SYCP3 (Hsa)
- Gm21256 (predicted gene, 21256): implicated via orthology, IEA based on SYCP3 (Hsa)
- Gm21258 (predicted gene, 21258): implicated via orthology, IEA based on SYCP3 (Hsa)
- Gm21294 (predicted gene, 21294): implicated via orthology, IEA based on SYCP3 (Hsa)
- Gm21488 (predicted gene, 21488): implicated via orthology, IEA based on SYCP3 (Hsa)
- Gm21497 (predicted gene, 21497): implicated via orthology, IEA based on SYCP3 (Hsa)
- Gm21518 (predicted gene, 21518): implicated via orthology, IEA based on SYCP3 (Hsa)
- Gm21739 (predicted gene, 21739): implicated via orthology, IEA based on SYCP3 (Hsa)
- Gm21760 (predicted gene, 21760): implicated via orthology, IEA based on SYCP3 (Hsa)
- Gm21858 (predicted gene, 21858): implicated via orthology, IEA based on SYCP3 (Hsa)
- Gm21861 (predicted gene, 21861): implicated via orthology, IEA based on SYCP3 (Hsa)
- Gm21865 (predicted gene, 21865): implicated via orthology, IEA based on SYCP3 (Hsa)
- Gm21996 (predicted gene 21996): implicated via orthology, IEA based on SYCP3 (Hsa)
- Gm28102 (predicted gene 28102): implicated via orthology, IEA based on SYCP3 (Hsa)
- Gm28510 (predicted gene 28510): implicated via orthology, IEA based on SYCP3 (Hsa)
- Gm28553 (predicted gene 28553): implicated via orthology, IEA based on SYCP3 (Hsa)
- Gm28576 (predicted gene 28576): implicated via orthology, IEA based on SYCP3 (Hsa)
- Gm28827 (predicted gene 28827): implicated via orthology, IEA based on SYCP3 (Hsa)
- Gm28870 (predicted gene 28870): implicated via orthology, IEA based on SYCP3 (Hsa)
- Gm28891 (predicted gene 28891): implicated via orthology, IEA based on SYCP3 (Hsa)
- Gm28897 (predicted gene 28897): implicated via orthology, IEA based on SYCP3 (Hsa)
- Gm28919 (predicted gene 28919): implicated via orthology, IEA based on SYCP3 (Hsa)
- Gm28961 (predicted gene 28961): implicated via orthology, IEA based on SYCP3 (Hsa)
- Gm28998 (predicted gene 28998): implicated via orthology, IEA based on SYCP3 (Hsa)
- Gm29110 (predicted gene 29110): implicated via orthology, IEA based on SYCP3 (Hsa)
- Gm29276 (predicted gene 29276): implicated via orthology, IEA based on SYCP3 (Hsa)
- Gm29554 (predicted gene 29554): implicated via orthology, IEA based on SYCP3 (Hsa)
- Gm29564 (predicted gene 29564): implicated via orthology, IEA based on SYCP3 (Hsa)
- Gm29582 (predicted gene 29582): implicated via orthology, IEA based on SYCP3 (Hsa)
- Gm29866 (predicted gene, 29866): implicated via orthology, IEA based on SYCP3 (Hsa)
- Gm30737 (predicted gene, 30737): implicated via orthology, IEA based on SYCP3 (Hsa)
- Gm31571 (predicted gene, 31571): implicated via orthology, IEA based on SYCP3 (Hsa)
- Gm35134 (predicted gene, 35134): implicated via orthology, IEA based on SYCP3 (Hsa)
- Gm4297 (predicted gene 4297): implicated via orthology, IEA based on SYCP3 (Hsa)
- Gm4836 (predicted gene 4836): implicated via orthology, IEA based on SYCP3 (Hsa)
- Gm5168 (predicted gene 5168): implicated via orthology, IEA based on SYCP3 (Hsa)
- Gm5169 (predicted gene 5169): implicated via orthology, IEA based on SYCP3 (Hsa)
- Gm5934 (predicted gene 5934): implicated via orthology, IEA based on SYCP3 (Hsa)
- Gm5935 (predicted gene 5935): implicated via orthology, IEA based on SYCP3 (Hsa)
- Gm6121 (predicted gene 6121): implicated via orthology, IEA based on SYCP3 (Hsa)
- Gm773 (predicted gene 773): implicated via orthology, IEA based on SYCP3 (Hsa)
- Slx (Sycp3 like X-linked): implicated via orthology, IEA based on SYCP3 (Hsa)
- Sly (Sycp3 like Y-linked): implicated via orthology, IEA based on SYCP3 (Hsa)
- Sycp3 (synaptonemal complex protein 3): implicated via orthology, IEA based on SYCP3 (Hsa)
- Xlr (X-linked lymphocyte-regulated): implicated via orthology, IEA based on SYCP3 (Hsa)
